familial erythrocytosis 5
Rattus norvegicus, Rat Genome Database disease ontology annotations

A primary polycythemia characterized by autosomal dominant inheritance that has material basis in heterozygous mutation in the EPO gene on chromosome 7q21.

Identifier: DOID:0080290
Synonyms: ECYT5
Parent terms: is a autosomal dominant disease; is a primary polycythemia
Evidence codes: ISO sequence orthology

Genes annotated directly (1):
- Epo (erythropoietin): ISO from ClinVar; ISO from OMIM
